Organism: Mus musculus
Source: MSigDB 2026.2.Mm, Mammalian Phenotype Ontology

Members (172):
Umod, Galnt3, Dnajc30, Hspa4l, 1500009L16Rik, Mxd4, Ube2i, Slc12a1, Kcnh6, Arid3c, Zfp280d, Plxnc1, Arhgap18, Grhl3, Ninj2, Eftud2, Lrrc28, Gng12, Fbxo42, Fam234b, Clec2d, Dlx3, Nfatc2ip, Btbd2, Pgpep1,
Mpzl3, Tbc1d30, Ankrd60, Cldn4, Slc34a2, Kptn, Bmp3, Sun3, Tbc1d12, Foxj3, Pdgfd, Kl, Ttc39a, Zmym4, Slc34a3, Lonrf2, Kcnk12, Satb2, 6430548M08Rik, Gpd1, Slc34a1, Gys2, Ndufs1, Avpi1, Col4a5,
Pmpca, Aqp3, Casr, Cyp24a1, Pdcd6ip, Ccdc32, Men1, Jak1, Sptlc3, Bace2, Tmem68, Mt4, Rnf214, Borcs6, Abcd3, Prrg2, Zfp61, Marco, Myof, Lonrf3, Dnah5, Gcgr, Cpn1, App, Cldn2,
Cav1, Slc28a1, Cachd1, Tmem225, Atp6v1h, Gm2a, Cpe, Trpv5, Nipsnap3b, Dnase1l2, Stx17, Smc6, Slc48a1, Bcar3, Sepsecs, Cox7a2l, Eml3, Cdc73, Lrba, Paqr6, Xdh, Rxfp2, Pgap4, Entr1, Prelp,
Lepr, Pth1r, Eif2ak2, Tmem237, Cldnd2, 4933402N03Rik, Fgf23, Ptdss1, Kctd1, Akr1b1, Hectd1, Mmut, Edem1, Zfp445, Clcnkb, Zdhhc20, Slc4a1, Itch, Itga8, Hnf4a, Mir27a, Mtnr1a, Gna11, Gcm2, Hcfc2,
Paqr5, Pdpn, Duox2, Txnip, Tmprss6, C1qc, Slc25a4, Samd9l, Chct1, Dsg1c, Fam184b, Cldn16, Slc4a4, Gprc6a, Slitrk4, Gimap6, Clcn5, Slc26a1, Baz1b, Tmem218, Rnf144b, Tmem203, Tcf21, Casp4, Keg1,
Wdr37, Nrsn2, Atxn7l1, Pierce2, Asb15, Fads6, Mrap2, Lrrc41, Lrrc3, Zfp106, Duoxa2, Lrch2, Vdr, Pof1b, Scube3, Bscl2, Syt17, Kdm4c, Ndfip2, Arpc1b, Plekha1, Cxcr2

Gene list: MP_INCREASED_CALCIUM_LEVEL
increase in the concentration of calcium in the body or bodily fluids
Exact source: MP:0014537
